Organism: Xenopus tropicalis
Source: Alliance of Genome Resources disease annotations
Evidence codes: IEA electronic annotation

Associated genes (4):
- b2m (beta-2-microglobulin): implicated via orthology, IEA based on B2M (Hsa)
- fga (fibrinogen alpha chain): implicated via orthology, IEA based on FGA (Hsa)
- lyz (lysozyme): implicated via orthology, IEA based on LYZ (Hsa)
- spaca5 (sperm acrosome associated 5): implicated via orthology, IEA based on LYZ (Hsa)

Disease: hereditary systemic amyloidosis 2
An amyloidosis that is characterized by the abnormal deposition of amyloid proteins that is located in the visceral organs, primarily the kidneys.
Identifier: DOID:0050636
Synonyms: AMYLD2; amyloidosis 8; amyloidosis VIII; familial renal amyloidosis; familial visceral amyloidosis; FAMILIAL VISCERAL AMYLOIDOSIS, OSTERTAG TYPE
Parent terms: is a autosomal dominant disease; is a Familial Amyloidosis
